# TG(20:4(5Z,8Z,11Z,14Z)/22:5(7Z,10Z,13Z,16Z,19Z)/18:4(6Z,9Z,12Z,15Z))

Organism: Homo sapiens
Source: Harmonizome dataset HMDB Metabolites of Enzymes
Set type: metabolite
Association: protein-metabolite associations by manual literature curation
Measurement: association by literature curation

Genes (34):
APOA5, LIPG, LIPA, CPT1B, PNPLA3, LIPF, MOGAT3, P4HB, PNPLA4, DGAT2, APOB, PNLIPRP1, MOGAT2, LIPC, CD36, APOC3, SLC27A1, CPT1A, MGLL, CETP, PNLIP, APOA4, DGAT1, MOGAT1, CEL,
CPT2, APOE, APOA1, PLB1, LPL, MTTP, LIPE, CES1, PNLIPRP2

Link: http://www.hmdb.ca/metabolites/HMDB54314
